Organism: Homo sapiens
Source: Harmonizome dataset DISEASES Text-mining Gene-Disease Association Evidence Scores
Set type: disease
Association: gene-disease associations from automated text-mining of biomedical literature
Measurement: association by text-mining

Genes (1184):
APOE, APP, PSEN1, ACHE, BCHE, MAPT, BACE1, PSEN2, CHAT, ADAMTS2, NGF, CDK5, IDE, BDNF, NCSTN, CHRNA4, YWHAQ, PHF1, MME, APBB1, ADAM10, GSK3B, APH1A, APLP2, SORL1,
NOTCH1, SYP, PICALM, CLU, CASP3, PSENEN, MAP2, APLP1, LDLR, BACE2, CTSB, PRNP, NGFR, SOD2, PTPA, MAP4, TOMM40, AGER, IL1B, A2M, CA4, GAL, DHCR24, CTSD, AKT1,
MAOB, BIN1, CREB1, SLC18A3, IAPP, GFAP, CALHM1, TTR, NPS, JUN, INS, UBQLN1, SMUG1, ABCA7, DBN1, ITM2B, BAX, SST, TNF, PTGS2, GRIN2B, CR1, RELN, IL6, CYP46A1,
S100B, ABCA1, CALB1, APBA1, GPX1, GPX4, GPX5, CST3, DPYSL2, FYN, CDR1, ELANE, CAT, SIRT1, GRN, HMOX1, FPR2, CSTB, PPARG, MT3, TREM2, MS4A6A, HM13, SYN1, CAST,
MAPK8, BLMH, SORT1, GRIA1, PIN1, APCS, HSD17B10, MAOA, ADNP, APBA2, ADAM17, HSPA4, DECR1, QPCT, ACE, IGF1, PVALB, ESR1, EPHA1, NPY, NEFH, APBB2, IL1A, SDC2, SLC1A2,
RCAN1, VLDLR, NDUFB11, OGT, FOS, SERPINE2, MAP1B, RTN3, AIF1, EXOC3L2, NRGN, C9orf72, AP1G1, UBB, GGA1, ALB, COLQ, DLST, DNM2, SNCB, DCX, TARDBP, APOC1, FURIN, APOD,
KAT5, HRH3, HTT, PREP, INSR, TF, TFCP2, GAB2, ECE2, DLG4, NEFM, CTSS, CASP6, ECE1, ABCA2, RBFOX3, TH, GLUL, SIRT2, CBS, SLC1A3, FSIP1, CRH, GGA3, MTOR,
CYP2D6, MS4A6E, ARC, ENO2, CALM2, SNCG, DYRK1A, TAC1, SLC6A4, COL25A1, CALM3, CALM1, SLC17A7, CP, CYP2D7, GAPDH, CDR2, APBA3, GSN, MS4A4E, MAPK14, SIRT3, NTS, TP53, GAP43,
CCL2, HTR1A, CD2AP, TSPO, GSR, GRM5, COA8, NTF3, SERPINB1, ADAM9, CAMK2G, CSN1S1, WWC1, DNM1L, ACTB, ALOX5, GDNF, TTBK1, DNAH8, GALR2, PLA2G1B, SNAP91, SIRT5, TNK1, FLOT1,
LRRTM3, ESR2, FGF2, SLC30A3, ACTG1, FTH1, PARP1, CH25H, GSK3A, LRP2, CA14, FTL, SNAP25, CA13, LRRK2, NFE2L2, SIRT4, ADCY2, GRIN2A, CRYAB, ABCB1, SNCA, SIRT7, OGDH, BCL2L1,
CDH2, HMGCR, SCARB1, CARD17P, SYVN1, MGAM, HDAC6, CD44, NRG1, LRP8, PPIF, MS4A4A, MMP9, TGFB1, DNMBP, SDF4, DDIT3, SRC, IGHV3-30, NOS3, MTHFR, GRIA2, HSP90AA1, APOA1, SIRT6,
OPA1, THOP1, VPS35, PON1, CHMP2B, VSNL1, GALR3, VCP, MSRA, LEP, UBA52, DNM1, RTN4R, RAB3A, MELTF, CASP9, CTNNA3, LAP3, TMED10, PRKN, CHRM2, PEBP1, TFRC, GSTA4, CNR1,
KNG1, EIF2AK3, MIR107, TXN, GSTA1, DOCK3, RYR1, VGF, VDAC1, COMT, RAC3, NR1H2, CD40, GALR1, TUBA1A, MARK4, C1QB, SLC30A1, CASP8, RAC1, HCRT, EIF2S1, AOC3, NPC1, PPP2CA,
GSTA3, KLK6, GSTA2, MMEL1, BECN1, CA1, CTRL, SULT2A1, IRS1, PLD3, GPC1, CTNND2, GRM2, CALB2, HSPB2, PTGS1, NGB, CD36, CHRNB2, CD33, SEMA3A, FUS, STMN2, CNTF, ZCWPW1,
EPHA4, CAPN2, SP1, PLG, SCARB2, ZMPSTE24, TKT, SHANK1, SPON1, ALG3, RTN4RL1, SYNJ1, H1-2, ENO1, RYR3, MAPK3, TLR4, STAT3, VIP, PCSK1N, HMGB1, DCTN1, CHRM1, WNT3A, MARK2,
PHF6, UBC, MMP2, COX4I1, LPA, RTN4, KRT31, NTF4, IGKV1-17, SMPD2, ECSIT, RPS27A, CDK1, CRP, CHGA, RPS6KB1, NOS2, TFAM, HSF1, ABCG1, MMP3, ERBB4, NES, ALPL, OCLN,
XPNPEP1, SLC1A1, H4C3, H4C2, H4C1, H4C6, H4C5, H4C4, H4C12, H4C11, H4C9, H4C8, H4C15, H4C14, GRB2, SOAT1, CETP, ALPG, H4C13, ALPP, H4C16, AOC2, HOMER1, NR3C1, ADAP1,
KCNC1, HDAC9, ERN1, DBH, CSNK2A1, TAP1, CDK4, SHC1, MARK1, CCR2, MBP, CIB1, CD68, FPR1, ITGAM, CPLX2, POMC, OGG1, CCL3, RICTOR, EGR1, HFE, HMGA1, GPR3, P4HB,
P2RX7, AIFM1, PRDX1, UBA3, PLTP, AATF, STUB1, ITPKB, XBP1, CAMK2A, PLAT, CLIP1, IDO1, PKP4, HSPA8, TGM1, LMAN1, PGBD1, CFH, STX6, DENR, SORCS2, MALRD1, PARK7, ATF6,
SNAP23, FBXL2, RD3, PRND, TRH, ACYP1, CALHM2, LYZ, IGF1R, CRHR1, LOX, TPI1, CASP4, ADORA2A, PLA2G4A, ITSN1, GHRH, CHRFAM7A, CAMK4, MIXL1, CORT, CDH3, TNFRSF1A, DUSP12, GRAMD4,
CLK3, GLO1, PTBP1, SORCS1, SORCS3, NLE1, NBPF1, MFN2, CCS, APOB, RIC3, DAPK1, DLG1, DPYSL3, LPL, GSTO1, FABP3, SDHAF3, C1QA, TJP1, PLD1, LCMT1, PTPN12, ICAM1, GRM1,
DBI, BCL2, NRDC, CDK5R1, H1-0, NPEPPS, CD47, GULP1, CAV1, PFKM, UBP1, ALDH2, AGPS, NUMB, IL10, TRIP4, NOC2L, C3, PPP3CA, PLA2G2A, HPS1, RANBP9, CDK2, SELENOM, CA12,
NAPG, MAPK8IP1, TMEM106B, GGA2, OLR1, PEMT, LTF, TXNDC9, HSP90B1, NHS, PADI2, TLR2, PTPRD, NCLN, ZNF224, CREBBP, APOA2, C5AR1, MAP3K5, SCGN, CSNK1D, EPHB2, CLSTN3, HTRA2, PDHX,
ACTA1, CNP, NGEF, PITRM1, NMNAT2, MAPK1, PPIL2, PDE4A, ACYP2, DRD2, TNFRSF1B, PCDH11X, FKBP4, LAMP1, MFN1, SLC11A2, TPH1, C1R, KEAP1, ANXA5, KCNC4, GALP, AXIN1, EPHB3, SEC24C,
PTMS, SEPTIN5, FGF1, PTGDS, GRIN2D, CYP1A2, NCKAP1, NEDD8, PRUNE2, TMCC2, ATF4, ABCG4, CD40LG, PPARA, TNFRSF21, PPP1CB, CALR, GRIA4, CHGB, DYRK2, TPM1, SELENOS, SLC6A2, MAPK9, HTR6,
PPIG, TGS1, LRP1B, AMT, SCN8A, HP, CA3, CCK, PPP1R12A, STIM2, DKK1, ELAVL4, NUCLEOLIN, SLC2A1, DLD, GHRL, HPR, GLS, TMEM59, OGA, PPP1CA, NEDD9, BTF3, PLCD1, EFHD2,
HK1, RTN1, WNT1, PTPRG, BCL2L11, PPME1, ABAT, CX3CR1, SPARCL1, IL34, CASP7, CTSL, LARGE1, NTRK2, SNX8, WAPL, CEACAM16, POLL, NAA50, GAD2, VDR, TGM2, RABEP1, SQSTM1, PDE9A,
FERMT2, BCS1L, KIF11, MYOCD, MTCH1, ANP32B, CST4, PSMC6, DNAJB1, SREBF2, PIK3C3, ADAT1, NT5C1A, IRX2-DT, PDYN, PRDX2, IL1R2, PDE5A, LGALS4, SPHK1, KCNJ13, SET, CA2, SCN3A, CHRNA7,
BLVRA, SHANK3, DUSP8, MTR, CXCR2, IL18, SCG2, UBQLN2, SLC30A5, ABCG2, SNORA29, IL1RN, SLC17A6, CD200, CLSTN1, CCND1, AVP, TM2D1, PTPN11, HSPB8, PRDX3, NCAPD2, PPP1R10, PLA2G6, SUPT5H,
NR1H3, GLG1, CLDN5, PPIA, EIF2AK2, IMMT, SIGLEC11, THY1, VEGFA, REG1A, HSPA9, ST6GAL1, APOA4, NFKBIA, GRIA3, MDK, ELP1, PNMT, NLRP3, MDH2, UBE2K, HIF1A, NECTIN1, MGLL, CAPZA2,
M6PR, FN1, C1S, DPYS, CD4, S100A9, JAK2, SLIRP, SYN2, CDK5R2, GCG, SERPINA3, MPHOSPH8, SUPV3L1, ADSS1, ZNF628, RCOR2, ZFAND2B, TMEM102, DBNDD2, HIGD1C, MAP2K4, NUDT19, IQCK, FAM170A,
CAPN12, LENG8, FAM30A, ADCYAP1, NLGN1, FAAH, AQP4, MDH1, HSPD1, ELAVL2, ATG5, NMNAT1, SRSF2, NOTCH4, UBE2D2, SLC25A27, PGAM1, PHF13, MTHFD1L, CA5A, ATP5PO, SRR, SMPD1, CNTFR, IRS2,
MGAT3, STX3, AR, PI4K2A, TYROBP, ETS2, TRAPPC6A, CALHM3, ELAVL3, SPAG9, LRP6, TBX3, CRAT, SLC18A2, SLC30A4, GPR75, PLXNA3, ALDOC, ATP7B, CALML5, SREK1IP1, GRIN2C, PRIM1, TIAM2, PDE7A,
CHIT1, SP4, PTPN3, SYNPR, SEPTIN2, PLA2G10, PCK1, IGF2, HSD17B1P1, FKBP1B, RNASEH2A, EIF2AK4, IL4, PPP1R9B, TRA2B, RPS23, FKBP1A, C8A, PLAU, HRK, ADAM12, TBCB, HTR4, NR4A2, APAF1,
GRK5, BCAN, CCR5, CHD3, MADD, TANC2, GAD1, PKN1, SMAD2, CGB7, EIF4G2, KIDINS220, SERF2, CGB5, SFTPC, PACSIN1, APEH, LYN, DOP1B, SRPK2, TPM3, GPR37, HLA-A, SV2A, CCNB1,
LRP3, ACO2, IARS1, MYD88, HOMER3, GRM4, CTSG, MBTPS1, RBM45, SIRPB1, DNTT, HTR2A, RACK1, MAPK13, PLB1, PTGES, APBB1IP, RTN4RL2, FYB1, DDIT4, SNX33, AK1, VPS36, HDHD2, HCN2,
LY6H, ACRV1, CDC42, GLS2, GSS, LRPAP1, CPLX1, ENSA, SH3PXD2A, HNRNPC, PPP3R1, DPP7, ITGA2, UBE2M, DNAH14, DNAH12, CGB3, NMNAT3, CGB8, NSF, KCNIP4, SLC7A11, PPP3CC, INA, TNR,
CASP2, SPIN2B, CHMP6, PTCD2, TRIM15, MARCO, IL27RA, ABI1, FBXO17, DNMT1, GSTM2, RPSA, PPP3CB, SYN3, SPPL3, CST8, TGFB2, ICE2, SIGMAR1, CS, LRP10, MIR212, SHBG, HADH, IL1R1,
STAT1, HNMT, TAOK1, KL, NOTCH3, PROS2P, PPP2R3A, SPIN2A, SNAPC3, MRPS18A, ATP5F1D, DNAJC27, UNC13C, PPP1CC, COX6C, KCTD2, RBPJ, PRKDC, ATP13A2, SNX12, AMIGO1, PKM, DEF8, PPP2R5D, GABPA,
PI3, GLRX, REL, CRYZ, DRD3, SERPINE1, MARCKS, CAPN9, SSU72, SEC24A, DRC10, SOD1, COPS2, IRAK1, CNR2, SUMO3, AMPH, AADAT, SOCS2, CLIC1, BSG, GDI2, SESN2, PON2, PTPN1,
YWHAZ, SHANK2, ATP7A, GPHN, IGSF8, CFL1, DNAJB9, TRPC4AP, AZU1, PCBD1, CADPS2, SARS1, UBE2H, TLR3, STX5, TFEB, RAB8A, NT5C, ADAT3, LRRC37A4P, CYSLTR1, CTIF, KCNMB2, UCHL1, MIR98,
STXBP1, VDAC2, CRHR2, FKBP5, CNTN2, CXCL8, LSS, DAPK3, FTMT, IDH2, ARL16, TOMM40L, ANPEP, KCNB1, GRK2, APOC2, IREB2, PTPN5, SUMO2, SDC3, OXT, GNAQ, CPNE4, HNRNPCL1, ICAM5,
PTPRC, GABBR1, FDFT1, PRKAR1B, MDS2, HHEX, DAP, SELP, DPAGT1, APOC3, HDAC2, MAP3K20, GCSAM, CEBPD, PCNA, GSTM3, IL2, ARRDC3, CTSC, HPCAL1, PIGZ, OR2L13, GOT2, CRMP1, AMN1,
HNF4A, HSPA1B, RYR2, TOMM34, CCNG1, NCALD, ADK, PRDX6, CILK1, F12, NCAM1, CTSA, PTEN, HSPA1A, UBXN4, CLYBL, PCYOX1L, EEF2, MAG, ATP5F1B, G6PD, CXCL12, APBB3, SYPL2, GRM7,
PDSS1, SORBS3, PINK1, H3-7, UQCR11, BLOC1S3, OLIG2, PKLR, SSTR4, DOCK2, CYP2C19, HTR3A, SLC25A3, PPP5C, TIMP1, NRG3, UNC80, STX1A, FA2H, H3-3B, H3-3A, FLAD1, RGS17, SLC35B4, UBE2F,
LY96, HSD17B6, TAAR5, SVOP, ABHD12B, CHM, MTFR1, RNF182, NPTX1, CYFIP2, DRD1, FPR3, WHAMMP3, MCHR1, PCMT1, DAXX, ERN2, RAP1GDS1, HPGDS, CA7, GBX1, TNFSF10, G3BP1, ARRB2, BRIX1,
PPP2CB, SLC1A6, VCAM1, HSPB6, AGPAT5, VCL, ENPP5, PCBP3, ZNF292, MMP1, GLP1R, PPP6C, ASAH1, TREML2, HECW2, SRF, ADRA2C, CXCL10, MSR1, GET4, B2M, TLR9, TNMD, MPO, KATNB1,
RUBCN, RNF128, ZNF608, RIPK4, PRDX5, RPS6KA1, IMPA1, HNRNPA1, ITPR3

Gene set: alzheimer's disease
A tauopathy that results in progressive memory loss, impaired thinking, disorientation, and changes in personality and mood starting and leads in advanced cases to a profound decline in cognitive and physical functioning and is marked histologically by the degeneration of brain neurons especially in the cerebral cortex and by the presence of neurofibrillary tangles and plaques containing beta-amyloid. It is characterized by memory lapses, confusion, emotional instability and progressive loss of mental ability. (Human Disease Ontology, DOID_10652)
